# Larp4b

Organism: Mus musculus
Source: miEAA, miRTarBase mature

microRNAs (3):
- mmu-miR-15a-5p
- mmu-miR-703
- mmu-miR-297a-5p
